# PMC10363146-41598 2023 38681 MOESM1 ESM.pdf-495-LCORL LCORL

Organism: Homo sapiens
Source: Enrichr library Rummagene transcription factors
Set type: gene sets mined from supplementary tables of open-access papers
Resource: https://rummagene.com/

Genes (22):
- MSH4 (mutS homolog 4)
- GADL1 (GAD like acidic amino acid decarboxylase 1)
- COQ2 (coenzyme Q2, polyprenyltransferase)
- EXD2 (exonuclease 3'-5' domain containing 2)
- TUBA1A (tubulin alpha 1a)
- MAP4K4 (mitogen-activated protein kinase kinase kinase kinase 4)
- TEX2 (testis expressed 2)
- NAV1 (neuron navigator 1)
- WDR11 (WD repeat domain 11)
- XPNPEP1 (X-prolyl aminopeptidase 1)
- TLCD5 (TLC domain containing 5)
- SYT16 (synaptotagmin 16)
- TEX44 (testis expressed 44)
- AMER2 (APC membrane recruitment protein 2)
- SRP54 (signal recognition particle 54)
- FBXL20 (F-box and leucine rich repeat protein 20)
- OXSM (3-oxoacyl-ACP synthase, mitochondrial)
- SLC2A12 (solute carrier family 2 member 12)
- SSR3 (signal sequence receptor subunit 3)
- KALRN (kalirin RhoGEF kinase)
- BPNT1 (3'(2'), 5'-bisphosphate nucleotidase 1)
- GATA6 (GATA binding protein 6)

Study: PMC10363146
